# Exc L6 THEMIS LINC00343 - Brain

Organism: Homo sapiens
Source: Enrichr library HuBMAP ASCTplusB augmented 2022
Set type: marker genes of a cell type
Resource: https://hubmapconsortium.github.io/ccf-asct-reporter/

Genes (103):
TBC1D8B, ADAM32, TTC6, CYSLTR1, ANKRD20A5P, RP11-9J18.1, HTN1, ANKRD36C, NOPCHAP1, IDO2, PKD2L2, ANKS4B, SLC22A9, CCNB3P1, FLACC1, EFCAB6, CFAP69, RP11-47I22.4, ODF2L, HERC2P5, RP11-307A17.2, ANKRD30B, CFAP54, CCL16, NPY6RP,
SYCP3, KLRD1, RP11-791G16.2, SPATA6L, PBOV1, AP005901.1, FAM228B, ATP9B, ANKRD36BP2, CCDC62, CCDC144BP, DNAH7, CCDC122, ABCC9, KLHL33, HERC2P8, SLFN12L, EYS, BLOC1S6, AP002962.1, MEFV, KIF6, TMC1, LDHAL6CP, SLC28A2,
ANKRD20A3P, WDPCP, ZNF99, HTN3, XKR9, ADAM29, FAM241A, TMEM212, ABCA9, FRK, RPLP0P2, MGAT4C, RP11-153M7.3, LINC00343, GLIPR1L2, CYP3A5, ASTN2, INTU, GYG2P1, ANKRD62, SULT1B1, TBC1D32, CCDC158, CCDC30, EFCAB5,
CA5A, ABCA6, ANKRD30BP2, PLA2G2C, HRG, MIPOL1, LINC03042, SLC3A1, EPPIN, RP11-749H20.3, RPAP2, KPNA5, PARP15, LINC00299, CDKL5, RP11-455G16.1, MAS1, AGBL1, GSG1, METTL21EP, CCDC144A, MCF2L2, DDX55P1, KIAA2012, KIAA1328,
SLC14A2, ADAMTSL3, TOGARAM2
